Organism: Saccharomyces cerevisiae S288C
Source: Gene Ontology annotations
Aspect: molecular function
Evidence codes: EXP inferred from experiment; IEA electronic annotation; ISS sequence or structural similarity

Genes annotated directly (1):
- YMR027W (putative methyltransferase): enables, EXP PMID:27322068; ISS; IEA

GO term: fructose-1-phosphatase activity
Catalysis of the reaction: beta-D-fructose 1-phosphate + H2O = D-fructose + phosphate.
Identifier: GO:0103026
Parent terms: is a phosphatase activity
